Organism: Mus musculus (genes given as human orthologs)
Source: Harmonizome dataset Allen Brain Atlas Adult Mouse Brain Tissue Gene Expression Profiles
Set type: tissue
Association: gene-tissue associations by differential expression of gene across tissues
Measurement: gene expression by in situ hybridization

High expression (800):
MYO5C, MIEF2, CCDC125, EPO, MEFV, HNRNPH3, MGST2, IGF1R, SYT6, RSPO1, CRLS1, DCUN1D3, TXNDC8, LAMP2, RBFOX1, PAX1, SORCS3, DUOX1, CYB5R2, SESN2, LPO, IGSF9B, FAM91A1, INPP4B, ARL5C,
HESX1, B9D1, AMPD1, COL25A1, FRYL, OR6N1, KLHL11, AWAT2, MRPL41, PROX1, ZIC4, WWC1, ATP7A, FAM229B, CFAP95, GJC1, TGIF2, TTC36, PCOLCE2, NFATC1, GABRB2, PROM2, CFAP43, SAMD5, NAA30,
LEF1, CABCOCO1, NANOS3, COL27A1, CERS4, FITM1, FBXO36, PTGES3L, S100A1, CFAP126, NDOR1, SPATA25, MRGBP, RAB11A, ERGIC2, CHRNA4, SLC16A2, TNFAIP8, TSSK4, CLEC4D, MARCHF10, PRPS2, PLEKHG1, TIMP2, NECTIN4,
ACACB, POLR3B, LOC100505767, FLNB, FAM151B, DDAH1, AK9, MUSK, MFRP, TRPV4, FOXA2, ITGB2, TMEM131, CFAP70, USF3, TIFA, NUPR2, CCDC169-SOHLH2, TRPM6, ZMAT4, DBI, SLC31A1, TAB3, EBI3, RRM2,
AQP1, RBM47, DNALI1, MOB1A, OR4K5, GGH, CTNNB1, NID2, IRAG2, LOXL2, KRT18, ID4, STARD10, ANKUB1, ZNF605, HR, IAH1, TAGAP, ARHGAP42, OR4N5, PHLPP1, ZFAND6, LARP4B, CORO1B, CTSC,
CA14, LRP6, NPL, TMEM232, LAMA5, TSNAXIP1, STXBP4, DNAI2, UPK3BL1, CA12, PRR32, SLC39A13, PNP, LAMC3, SLC5A8, HLTF, CLEC14A, FYB2, LSS, TBCD, VAMP7, DRC7, NIN, PCOLCE, HIRA,
RAMP3, CFAP161, C10orf53, SLC1A2, SLC39A12, TEKT1, TTC21A, CD55, LRRC46, AMOTL1, ZAN, GSN, TEKT5, DNAH2, EFHC2, ATP2C1, RRAD, ST6GALNAC2, SNIP1, CCDC134, RIN3, F2R, TTLL10, PPFIBP2, STK11,
CALR, MTHFD1, OLR1, LOC100652824, POLB, CD9, PAQR5, ADGRG7, CD53, POLR1G, MRPS28, PLTP, MED16, CNMD, TMEM72, STRAP, H1-2, GPX8, PRLR, ZMYND10, ACTRT3, FPGS, DLEC1, RNASET2, RNASE6,
FHDC1, STK39, CLMN, FOXD2, GRK5, COL8A2, CCDC136, RFX2, EPS8L2, BBS9, CATSPERZ, EML3, GSS, CFAP44, DNAAF3, QRICH2, CDNF, SGK1, ALDH3B1, TMEM106A, SIM1, C1orf174, SPAG8, GTF3C4, OPN4,
PPFIBP1, MMP2, USP2, GULP1, CAPSL, MICAL3, TMEM163, RARRES2, THBS1, PARP2, TBX19, PPP2R5D, COASY, FKBP9, ARAF, MSX2, MYCBP, TMEM107, YBEY, ATP11C, MXRA8, TGFBR2, PHKA2, RGS20, NCDN,
ALX4, BLOC1S1, RNF220, TRIOBP, OCA2, AWAT1, KLK7, TSGA10, GEMIN6, TLN2, FGD4, ADH1C, STEAP1, BICC1, CD63, ECHDC2, REPS2, BZW2, ANAPC7, LRRC36, LRCOL1, JAM3, FAR2, CIMIP4, PEAK1,
MS4A2, PTER, SERPINH1, IGFBP5, CFD, HSPG2, LCN12, GKN2, HPGD, ARL13A, CLDN2, RUFY2, PDLIM4, SLC13A4, ARHGEF5, XRRA1, DRC11, UGT2B7, DYNLRB2, SLC26A11, SP2, SGMS2, OSBPL5, TRPM3, NEURL2,
AK7, ANKRD44, ACAA2, TTR, CALML4, TNFSF8, ATXN7L2, LARGE2, DNAI1, AP4M1, ECRG4, MTHFS, ARMC3, TYW5, RASEF, DEFB116, ZFP91, PTPN4, SSUH2, PDYN, GPX1, LY6G5B, PRR15, C2orf81, C1QL4,
ISM1, OSBPL3, DSG2, LHFPL6, HAAO, CNTN4, CCDC184, SNRNP35, PTPN3, RDH5, MORN5, CEND1, ZNF226, MRO, SORBS3, AFAP1, SPA17, TREML2, CHP2, NPC2, GABRD, ACYP1, OR14J1, APOE, CFAP157,
PPP4R4, EFHC1, SLC45A1, PBXIP1, VCP, ARTN, ZNF579, SPIC, KIF27, NDRG1, THEM5, FLNA, OSTN, LRP2, ODAD2, SMIM20, SYCP2, AKAP14, MBIP, DNAH6, LIMD1, LOC101929327, DYDC1, ADAM12, PARP4,
CSRP2, HOATZ, FOXR1, HFM1, ABCA9, TM4SF1, PHKA1, CAB39L, SNTB1, MRGPRD, EQTN, RIT1, HOXA5, SH3D19, RNF7, PPP1R9B, SKA1, CLDN1, BMAL1, FAH, GALNT17, STOML3, GARRE1, GBE1, EVA1B,
NFKB1, ODAD1, NWD1, GNAT3, SUCLG2, CNN3, SLC37A4, FIRRM, SHC3, NXPE4, MSL1, LUC7L2, F11, PCDH9, S100A13, LGALS3BP, RAB37, SMCO2, TAAR2, PDIA4, CDHR4, KIF11, BAHCC1, RANBP10, L1CAM,
LIPK, RGS6, IFT122, FOXM1, TG, ATP11A, ERCC4, MSS51, RASSF3, UBA1, MAP3K19, AVPI1, CHRNA9, VLDLR, POU5F2, ACE, SAXO4, KCNMB1, GRK1, MOSPD2, COBLL1, ID1, SPATS2, LMTK3, CHST10,
CFAP100, RTTN, CECR2, ARL6IP6, SEPTIN12, AVPR2, CFAP91, LBR, CACFD1, WFDC2, DAZ2, FSIP1, ZYG11A, DNAH5, SLC23A2, SLC12A2, VWA3A, DNAI4, FGF9, CHD9, CIMIP5, PRKCD, EDN3, KCNMA1, KLHDC7A,
NPR3, GRM1, RASGEF1B, VAMP8, DDX52, C1QL2, ABCA4, LYRM9, NRN1L, CHST9, KIF9, PCNP, OR51E1, ACTR5, SLC4A3, ALPL, LRTM2, MMP14, TBC1D21, ALG10, MDH1B, FLJ22184, LVRN, TRPV2, IL36B,
GLB1L2, CYP2C18, CNPY1, FIGN, TECRL, KCNC2, GPR12, PGM5, LSMEM1, SAYSD1, SGO1, HVCN1, CDK18, CFAP251, CLTRN, ZNF804B, GSTO2, OR4K2, GRID2IP, CBX4, DNAH12, PCSK2, ARHGAP21, NDC80, NAV2,
IGFBP2, SLC16A9, IRF8, ETFBKMT, OXSR1, BRME1, NAALADL2, PDIA2, CCDC60, SLC12A4, MICAL2, SMPDL3A, RORA, CHST11, DOK7, MAN2B1, TOB1, RTL1, CD82, ETFRF1, STON2, CHLSN, IL10RA, GPSM3, GAS6,
COL9A3, COL6A6, CDH8, CCDC89, MSRB3, CACNA2D4, CIRSR, SPG11, COL4A4, SLFN5, SAXO2, ATP10A, CLVS1, DOCK6, IRS2, PDP1, EPHX1, VSIG10, MAPK15, CARS1, OCEL1, CAPN5, IFT52, MORC4, EEIG1,
LENG1, TRIM45, MAK, MSX1, WDR54, USP44, UCN, RGS7, BLTP3B, PCMTD2, CNNM1, NTNG1, FBXL13, VEGFA, PAQR8, INS, CDC42EP4, BRWD3, PRKCH, ANXA1, EPPK1, MTA2, A4GALT, HFE, AKR1E2,
DOCK2, ADGRA1, C11orf52, COMMD1, IMP4, ZNF800, EVI5, SPEF1, EYA1, CUZD1, OR4E2, WDR44, DDR1, ZNF408, EEA1, CFH, OR52H1, SLC43A3, NHLRC2, PGPEP1L, MAGEA11, BMPER, ARL8A, CLDN23, PPIL6,
SLC15A5, PANK1, SEMA3B, CA9, NECAB1, TOM1, TIMP3, MNAT1, CRB2, GFER, CD151, KLF2, MAP3K8, ZBTB40, HIP1R, ANXA6, C20orf96, VWA3B, SEMA7A, RING1, FGD5, C11orf65, STON1, NFATC2, ENKUR,
POLR1B, CLIC3, CYB561, VWC2, VGLL1, DLC1, LDAF1, NEB, MOCS3, SELENBP1, ECH1, FAM161A, LOC101929469, SPEM1, RD3, CATSPERG, PALM2AKAP2, PARVB, PPP1CB, TMC7, VPS50, DUSP13B, FAM174A, HSPBP1, SCN3A,
KCNJ12, CNKSR3, GAL3ST2, TMEM212, PABPC1L, IL12RB2, SPAG16, WWTR1, MB21D2, OPLAH, IFI16, DYNLT4, SMIM5, HIPK1, TTC12, ANKRD53, CTNNA1, SMAD2, EPN3, HILPDA, LENG9, TMCO6, SIK3, DNAH11, ALAS2,
MEI4, ARHGEF40, ERO1B, PSME2, SLC1A1, HOMER2, ADAMTS17, COL8A1, NHERF1, WDR64, MICOS13, CYP4A11, FAM162B, ELP4, TCF7L2, GABRB1, RSPH14, DERL1, TMEM169, PPP1R26, CWH43, ZP3, RNF180, MGAT5B, ARRDC5,
ARSJ, PDPN, TTLL7, POLR3E, SLC2A1, LMCD1, ASPSCR1, NMRK2, TMEM179B, FYB1, FOXJ1, ARMC2, TMEM151A, CCT6B, MYO7A, ID3, B3GNT4, ABCG8, LAMB1, IFI44L, PDHA1, FABP5, TPX2, SMAD4, FAM221B,
GGA1, GABRA4, PPP1R37, PALMD, XKR9, CLMB, ZNF648, SOSTDC1, TEPSIN, TCEAL7, CBY1, RORB, RAB3C, STUM, RBP1, AKNAD1, RAPGEF3, ADGRF4, INMT, PHACTR2, SPATA24, ZBTB38, INPP5A, SPATA18, PSEN2,
TP73, EEF2KMT, MARCO, AMBP, PLEKHA5, RGR, DNAJC3, GPAT3, EXTL3, RIC8B, MED29, NTN4, ARHGAP23, CCNL1, ZNF726, BHLHE40, ENO4, RAB21, DCST1, IGFBP7, CENPC, SUN2, SEMA6A, PHLDA1, EGR4

Low expression (752):
LYSMD3, XIRP1, PABPC4, TRIB2, GFPT2, C1QTNF3, RNF40, SLC14A2, SZT2, SEPTIN14, ZNF623, PRSS12, INTS8, CNOT4, CLN3, TRMT6, ERP29, GMDS, VMO1, MAML3, ACRV1, CRADD, FGR, COL19A1, EFCAB7,
ZSWIM3, REX1BD, MYSM1, MTF2, SLC39A6, POLR1H, CDKN2B, KLK3, PSMA8, MAT1A, ZNF606, LMNB2, PDE3B, CDX2, SYN3, CRISPLD1, GSC, C1D, NEGR1, PGGHG, FHIT, USP16, HDAC10, GBP5, ENOX2,
SLC4A7, CD274, TNFRSF11B, ACKR1, TBATA, ABCB4, STX19, RAB9A, GK, TNNI3, GRPR, SETD4, IL20RB, MRPS18C, ART5, HPX, GJD2, ARL5B, TRIB1, ZNF697, DCAF4, GLYCTK, LDOC1, OPN1SW, CYB5B,
VARS2, GPR85, NAA60, CST5, DEGS2, TRMT9B, SFRP1, RPP25, STAC2, GSPT2, BRD8, GNPTAB, TRIR, POLD2, GTF2A2, POC5, BNIP3, GCK, FRZB, CNGA2, MBNL3, CAMK1G, RBL1, PLA2G2C, P2RY6,
DSC3, MAST4, CD300LF, HPS1, CCL22, ELL3, MCTP1, CBLN4, BEST2, SLC5A11, TMEM240, CRH, APOC2, GRTP1, RASSF1, TCERG1, P3H1, FUCA2, MYO1G, ADGRL2, TRIQK, HSPA1L, SLC5A7, CABP7, CHRD,
CRACR2B, LYZL1, BIRC2, CDH18, TBX10, MYBPC3, HAS2, GALNT15, BCAS2, APOA2, WASHC5, DAB1, KCNC4, MPP4, MAP4K1, WIZ, NUFIP1, HPS4, HSD17B2, MSR1, PFKFB2, SLC35F5, ADAM7, SLC52A2, NRAS,
SERPINA12, NMUR2, EPB42, RPS19, CRHR1, KPNA3, PENK, SPATA7, CNR2, AOC2, GTF2H2, TMEM219, BIK, RNF4, SYNC, POMK, ADAMDEC1, ANKMY2, PPIP5K2, FOXB1, BCL10, PPWD1, DOK5, RNFT2, ARMC8,
SRPRA, RLN3, THAP1, NFXL1, TMEM9B, LY9, RCL1, IL2RB, SLX9, DPY19L4, AIPL1, CRISP2, DTWD1, PEX11B, ADA, ZBTB11, CDC14B, UBL4A, PARM1, TNFAIP2, PAICS, EPHB4, FIGNL1, TAP2, LRIT2,
RDH12, LHX4, YKT6, TAF4B, ZG16, MAGEH1, ILKAP, MUC13, FIMP1, TMA16, SDHAF3, C12orf42, NRAP, ETAA1, NUDT16, CNTNAP4, PCSK1, SCRG1, UBR1, ANKRD34A, SOAT2, OVCA2, CDH23, DPH2, SLC25A36,
TRDN, ZBTB46, TLE1, EBF1, TFAP2A, TUBGCP4, TRPC7, UBQLN1, NUTF2, VIL1, IL17D, TKFC, COG5, MED8, TLE6, F2RL2, TRAM2, PSMD7, WASHC4, NTN3, SLC38A7, MSRB2, PHOX2B, FSCN2, VASH1,
TSC1, KCNU1, EFNA3, ASPHD2, CDC42EP5, IQCH, KCNA3, GUCY2F, FGB, POLR2C, GABRG2, PPP1R7, TCL1A, CYB561A3, CCNH, RNF138, NUP42, PPP2R2B, RPS7, MRPL44, AHSG, CDRT4, PLCB3, AURKC, LRRC69,
RYR2, FGF4, CAMK2G, SGCD, TGM5, C1orf21, L3MBTL4, CBX3, MRPL11, ASCL2, ASB6, ZNF641, VPS26B, LMAN1L, TMED4, TUT4, PHF6, ATP5IF1, RWDD2B, SLC9A4, RNF208, CD80, GSC2, BORCS5, TRAF7,
UTF1, ZNF691, RAB29, EFHD1, ARMCX5, NFIL3, RUNX1, ATP4A, PPM1D, RNF128, ELK1, CYBC1, GAB3, CPA1, SPON2, HEMK2, AASDHPPT, ASCC3, RAB43, ILF2, GFM2, RRM2B, SIDT1, CRYBB1, ARL1,
FHL5, KCNK13, OR52I2, ZDHHC5, EDDM3B, HIF1AN, COL4A2, SBDS, MNT, TLX1, CHEK1, RECQL4, MTO1, THOP1, GPT, PNLIP, ETV6, GMPS, ABCC9, MRPL37, SH3BP5, FCER1G, C12orf57, ALG14, CCDC28B,
ITFG1, SLAMF7, LOC81691, MSTN, SPNS2, WNT7A, ADH7, MRPL35, PRMT7, BRICD5, LOXL4, IFT70A, SH3RF3, SRGAP3, EMC6, UNCX, GDF5, CNR1, MEPE, UCHL5, KCNV2, ITLN1, GAS2L3, TICAM2, E2F2,
IL17A, RNPS1, TMPRSS6, SMG5, B3GALNT2, TMC1, PROC, TOPORS, NPTX1, COQ4, PTPN1, TGIF2LX, DCAF17, CAPN9, PDZRN3, CSNK2B, ZNF622, ARHGAP17, DHX29, STX12, TAF1D, TTLL4, SLC6A19, AMY2B, ZNF24,
RAB26, ETV3, SLC38A12, PAX6, L2HGDH, PLPP7, GORASP1, SERPINA3, MUC6, TMCC3, SYT4, LMO1, ENSA, GLDN, MOGAT2, MPL, EIF1AD, ARL5A, ADGRG6, SERPINI1, UXT, AVL9, TYR, MCRIP2, ABI2,
KLHL15, CCDC83, LRRN4CL, ALPG, AADAC, PARD3, PIN4, NIPAL1, PMS2, ZP2, BIRC3, PRPF3, TBC1D19, GON4L, GABRP, GPR35, RMND1, ENTPD6, TRAF3IP3, NDNF, MATN1, BTK, BBS10, PIGC, SSPOP,
STOM, MTHFD2, ALKBH4, INSYN2A, NSMCE1, APLP1, KISS1, VSIG1, VPS16, DNAJC16, RAB3B, PCDHAC2, SLC10A6, GOLGA7B, WIPI2, ELMOD1, NRCAM, DOC2A, SYT12, PGM2, NUAK1, AMER3, CHL1, SLC9A6, EIF4A3,
PWP1, SLC38A4, DPAGT1, SLC6A3, DEPDC1B, COL7A1, GHRHR, CD3E, DPEP3, HGD, SKAP2, CLINT1, SYT5, ANKRD16, RNF139, PROCR, IRGC, STX1B, FAM110C, DGKD, ANGPTL1, PNMT, USP49, TSPAN32, SERTM1,
GREM2, ZNF438, CCL4, C5orf63, ARHGAP33, CHCHD5, ZFP3, BIVM, TMEM248, ZZEF1, ALDH1A3, RIPOR3, POLR2B, ZMYM1, SRP68, SLC26A8, UBE2G2, SIGLEC1, CCN3, IRAK4, PAGR1, GALNT5, COA4, LRP11, IL16,
MLXIPL, DDX20, DYTN, MCOLN1, ACTR3, UBXN2A, BIRC6, TEAD2, DKKL1, PEX11A, CDH20, ALG2, SRFBP1, HCRTR2, PFKFB1, MSTO1, TAT, SASS6, ACOT8, TRPC5, USP36, CYSLTR2, HSCB, PLK4, ZMIZ1,
ELOC, GRIP2, EXOC5, ALDH1L2, ARHGEF16, SMAGP, ACTG1, ADCY9, DMBX1, CCL2, EML4, STX7, ENC1, PTPRR, WDR18, CLDND1, PRG3, RHBG, PADI4, TARBP2, TMEM109, MEGF10, ATP12A, ABCB10, GSE1,
WDR81, PRPH2, HCRTR1, MAB21L1, FBXL6, ME2, COMMD5, PEX14, EIPR1, ARHGEF19, MFSD6, GORASP2, MTCL3, CCNA1, GALC, TMEM11, TLL1, RAD54B, NAP1L3, CRTC2, TESK1, SIGMAR1, HARS1, NAA20, ADCK5,
FLI1, C17orf75, MS4A6A, UGT2B10, DOK4, SEPTIN3, SSBP2, CYP27B1, CCN1, BRD3, MAP3K11, ARMCX3, ASB2, TMEM128, TACR2, PXYLP1, ESM1, LYZL6, INA, MKLN1, RPGRIP1L, FGF20, PLEKHF2, AGPAT2, CNFN,
FBXO28, GPX6, LZTFL1, B3GNT5, LOC100130301, PDLIM1, CACUL1, DAXX, GARNL3, MYBPC2, CRIP3, APLNR, DHH, DHX34, HSPA14, CHMP1A, EID2B, RASA1, ITGA11, OLFML2B, ANKRD61, RNPEPL1, WIF1, PAX8, MRGPRF,
PSMD14, INTS15, GCAT, LRMDA, CDKL4, RBM11, TMPRSS11A, PLK5, NAA10, SDR16C5, SCG2, CCAR1, RNF167, SERPINA11, SLC5A1, PEX10, SPATA4, GLE1, EML6, NUP43, COL11A1, CEP20, DOP1B, TSGA10IP, PIEZO2,
LMF1, ZBTB42, CPT1C, PLEK2, GNE, PDZK1, OTUD6A, MMADHC, CXCR2, GPC5, WASHC1, ALLC, LAIR1, MEGF8, PTGER4, GNAZ, OR1N2, HOXB13, PLSCR3, CGGBP1, GOLPH3L, B4GALT6, SPTB, ELF2, NWD2,
EEFSEC, DAB2IP, TRIM2, NIFK, LHX5, PDIK1L, UBE2V1, PIM2, ELK4, GNAO1, HCN1, PIN1, MAP9, RAX, USB1, RHAG, LCN2, KPNA1, PFN2, ACBD6, SMS, XRCC2, FAM241B, AADAT, GEMIN4,
IL34, RAB2A, GOSR1, FAM162A, MRPS12, RCAN1, INVS, FIBCD1, TMED5, IL24, CNTF, ZNF202, ISX, ARHGEF1, TRAPPC11, PLXNC1, ANKRD1, GCH1, PSMB1, MTERF2, FAM78B, CLDN10, GPR171, SEPTIN6, CDYL2,
SLC34A2, CXCR1

Set: anteroventral nucleus
